sebaceous gland neoplasm
Danio rerio, Alliance of Genome Resources disease annotations

New abnormal growth of tissue in the SEBACEOUS GLANDS.

Identifier: DOID:5759
Synonyms: sebaceous gland neoplasms; sebaceous neoplasm
Parent terms: is a skin benign neoplasm; is a sebaceous gland disease
Child terms with annotated genes: Muir-Torre syndrome (3)
Evidence codes: IEA electronic annotation

Associated genes (1):
- cdkn1a (cyclin dependent kinase inhibitor 1A): marker via orthology, IEA based on CDKN1A (Hsa)

Further genes annotated to more specific terms (3):
msh2, fhit, mlh1
